# positive regulation of mesenchymal cell proliferation involved in ureter development

Organism: Rattus norvegicus
Source: Gene Ontology annotations
Aspect: biological process
Evidence codes: ISO sequence orthology; ISS sequence or structural similarity

Any process that activates or increases the frequency, rate or extent of mesenchymal cell proliferation involved in ureter development.

Genes annotated directly (3):
- Shh (sonic hedgehog signaling molecule): involved in, ISS; ISO
- Six1 (SIX homeobox 1): acts upstream of or within, ISO
- Tbx18 (T-box transcription factor 18): acts upstream of or within, ISO

Identifier: GO:2000729
Parent terms: is a positive regulation of mesenchymal cell proliferation; is a positive regulation of developmental process
Regulates: positively regulates mesenchymal cell proliferation involved in ureter development
